Organism: Gallus gallus
Source: Gene Ontology annotations
Aspect: biological process
Evidence codes: IEA electronic annotation

Genes annotated directly (1):
- SOX11 (SRY-box 11): involved in, IEA

Further genes annotated to more specific terms (21):
- SCRIB (scribble planar cell polarity protein)
- PRKAR1A (protein kinase cAMP-dependent type I regulatory subunit alpha)
- GLMN (glomulin, FKBP associated protein)
- ZBTB7B (zinc finger and BTB domain containing 7B)
- IHH (indian hedgehog)
- TMEM131L (transmembrane 131 like)
- CEBPB (CCAAT/enhancer binding protein beta)
- ATM (ATM serine/threonine kinase)
- VTCN1 (V-set domain containing T cell activation inhibitor 1)
- LAPTM5 (lysosomal protein transmembrane 5)
- RC3H1 (ring finger and CCCH-type domains 1)
- CRTAM (cytotoxic and regulatory T-cell molecule)
- GPNMB (glycoprotein nmb)
- BMP4 (bone morphogenetic protein 4)
- SDC4 (syndecan 4)
- DLG5 (discs large MAGUK scaffold protein 5)
- ARG2 (arginase 2)
- FOXJ1 (forkhead box J1)
- TNFRSF21 (TNF receptor superfamily member 21)
- A0A8V0YZH6
- TNFRSF13B (TNF receptor superfamily member 13B)

GO term: negative regulation of lymphocyte proliferation
Any process that stops, prevents or reduces the rate or extent of lymphocyte proliferation.
Identifier: GO:0050672
Synonyms: down regulation of lymphocyte proliferation; down-regulation of lymphocyte proliferation; downregulation of lymphocyte proliferation
Parent terms: is a negative regulation of mononuclear cell proliferation; is a regulation of lymphocyte proliferation; is a negative regulation of lymphocyte activation
Regulates: negatively regulates lymphocyte proliferation
Child terms with annotated genes: negative regulation of B cell proliferation (4); negative regulation of T cell proliferation (19)
